ZNF525 (zinc finger protein 525)
Homo sapiens, ChEA3 tissue library, brain

Content: genes co-expressed with the factor in samples of this tissue

Co-expressed genes (300):
PTGER4P3, MTND6P10, GRAMD4P5, EYS, TCF23, POTEC, SLC5A1, MCOLN3, TOGARAM2, ZC3H11D, ALPK1, KLF8, C4BPB, RP11-153M7.3, CYSLTR1, AP002962.1, TMEM236, AC016712.1, CTD-2554C21.2, REXO1L1P, ZRANB3, SLFN12L, DCLRE1C, MYCBPAP, RP11-455G16.1,
MTND1P32, LDC1P, HTRA4, CTCFL, SCART1, HELB, CFAP69, GADL1, NANOG, BSND, ARMC1, HIGD1AP18, AC069213.4, DENND2C, CCDC142, GTF2IP7, TPH2, RPS4XP23, OR4R1P, GALR1, KLRC1, PRDM7, EPHA1, TECRL, HCAR1,
ODR4, GYG2P1, ZNF493, PARP15, PDLIM3, FCRL5, CCDC169, SHOC1, AMD1P4, RP11-100E13.3, ASB3, RP11-526A4.1, NIBAN3, WHAMMP3, NCMAP, RP11-147L13.7, ADH4, F2RL3, LCOR, RDH16, ZNF286A, IYD, DUOX2, KMT2A, KRT8P46,
GLB1L3, IL12RB1, TEX35, KCNA7, OR5AU1, MYO3A, ZNF665, OTUD6A, HTN1, LDHAL6CP, OLA1P3, HSD17B2, TCAF2, CDKL1, LINC02898, HTN3, PDE6A, CCDC122, CEP112, KLRD1, PHC3, CRACR2A, ISX, TMC2, MRPL42,
CCDC125, TBC1D32, GAB4, ZNF292, DNTTIP2, PTBP2, SPP2, SACK1F, ARHGAP15, PNPLA5, ATP10B, KLHL33, KCNE4, C1orf56, CENPI, AL023806.1, ACSM2A, EPPIN, TNFRSF9, TTK, HDAC9, RP11-462B18.1, ADGRD2, GCSAML, CNOT9,
SPATA6L, XDH, ZNF442, ZC3H13, SLC5A5, MZB1, NUGGC, RNF125, C16orf54, GGT6, EFCAB5, ZNF969P, CIROZ, CCDC150, NBEAL1, DELEC1, SMIM22, ZFP42, IKZF3, MCOLN2, C2orf81, SGK3, PLIN5, TRAPPC3L, RP4-635E18.9,
CASP14, RP11-307A17.2, MUC15, FMO5, XKR9, FANCL, ZNF544, UBE2Q2P2, TMEM212, SLC30A2, OPHN1, AGO3, CPN2, DOCK8, APELA, ACOT11, ORC4, POU5F2, TMIGD2, RHEX, SYNE3, TMEM182, MYOM3, UBE2F, NOTO,
RAB33B, ZBTB8A, MDM4, PRDM14, TMEM40, CASP10, INO80D, GBP4, AC079448.1, MTO1, FYB2, MEFV, KCNK6, ZNF660, TIGD1, LRRC74B, MORC4, KCTD18, TOR1AIP2, VWA5B1, FSD1L, CYP1A2, ZNF548, GSTO2, ASTN2,
USHBP1, RP11-203F10.1, MLKL, KLHL6, RP11-640A1.4, ANKLE1, KCNMB1, WDPCP, AC008072.1, RP11-484D4.3, PGBD4, RASEF, DPYSL2, RP5-1000K24.2, PHIP, EFCAB12, L2HGDH, AC144530.1, KIAA0586, UGT2A1, RP11-568K15.1, DFFA, WDR36, KIR3DX1, CYP4F8,
PRELID2, OR4A14P, GK5, RP11-484L7.2, PCDHA4, ZNF451, ACSM2B, ACTR3C, C4orf33, AC008565.1, STAG3L3, AC092933.4, CELA3B, ERCC4, PABPC1P11, TSPAN10, CD84, NKTR, TAS2R4, OPRM1, AKR1B15, STMND1, CTB-134H23.3, SULT2A1, SPN,
RANBP17, GSG1, TMPRSS4, LRRC25, PRRG4, ACVR2A, CENPC, ZNF141, ADNP, BMS1P2, CCDC200, NUP88, LAX1, NBPF10, RBM44, C4orf36, PKD1L2, AC073065.3, NECTIN4, EIF4E, CABP4, HNRNPA1P54, HERC2P8, RP1-76C18.1, ABCC9,
ZNF320, MAJIN, NEURL3, INO80C, ZNF891, RP11-749H20.3, CSNK1A1, RSPH3, DUXAP7, DORIP1, CCDC90B, GCNT3, MRLN, EFCAB3, RP11-358L22.2, SHISAL2A, MTPAP, PLA2G7, OR7D2, NOX5, HTR3B, ZNF492, BMS1P1, SLC22A25, SULT1C5P
